Organism: Homo sapiens
Source: Enrichr library BioPlex 2017
Set type: proteins that physically interact with the named protein or belong to its complex
Resource: http://bioplex.hms.harvard.edu/

Genes (36):
ANKLE2 CCNB2 CDH13 CTH CYP7B1 DPEP1 FAM162A FNDC4 FNDC5 GCNT2 GK IZUMO1 LRRN1 LYPD3 MFN2 MTFR1L MTX1 NRN1 NT5C3A PIANP PMPCA POMK PTPN1 SARM1 SELENOH
SERINC2 SLC22A9 SLC2A12 SLC7A1 SLTM SPPL2B TMEM63A TOR1B TPRA1 UQCC6 VSIG1

Gene list: GHITM
